Organism: Homo sapiens
Source: Enrichr library Rummagene transcription factors
Set type: gene sets mined from supplementary tables of open-access papers
Resource: https://rummagene.com/

Genes (204):
ACTA2, ADAR, AGRN, AGTPBP1, AK4, AK4P3, ANGPTL1, APOL1, APOL2, APOL3, APOL4, ARB2A, ATXN7L1, BST2, BTBD6, C1S, CACHD1, CAMK2N1, CCL2, CCL5, CCNG1, CD52, CFB, CLCA2, CMPK2,
CMTR1, CXCL1, CXCL10, CXCL12, CXCL2, CXCL3, CXCL5, CXCL6, CXCL9, CYCS, DDX60, DHX58, DTNA, DTX3L, EBP, EEF1A1, EEF1A1P5, EEF2, EIF2AK2, EIF2S3, EIF2S3B, EIF3L, EIF4EBP2, EPHA4, EPSTI1,
FABP7, FBL, FBN1, FBXO6, FNDC4, GBP1, GBP2, GBP3, GLDN, GLYCTK, GPR137B, GSTA1, GSTA2, GSTA3, GSTA5, GXYLT2, H1-0, H2AZ2, H2BC13, HELZ2, HERC6, HLA-DRB1, HLA-DRB3, HLA-DRB4, HLA-DRB5,
HOXB6, IFI27, IFI27L1, IFI27L2, IFI35, IFI44, IFI44L, IFIH1, IFIT1, IFIT1B, IFIT2, IFIT3, IFITM1, IFITM3, IGF1, IGFBP5, IRF7, IRF9, ISG15, IZUMO4, KDM3A, KIDINS220, LAP3, LBP, LGALS3BP,
LRBA, LTF, LY6E, MNDA, MTURN, MX1, MX2, MYD88, NACA, NDC80, NLRC5, NMI, NOP53, NPC2, NT5DC1, NT5E, OAS1, OAS2, OAS3, OASL, PABPC4, PARP12, PARP14, PARP9, PDSS2,
PHF11, PLA2G12A, PLA2G2A, PLEKHA4, PLSCR1, PNPT1, PPM1K, PSMB8, PSMB9, PSME1, PYHIN1, RACK1, RBM3, RFLNB, RIGI, RNF213, RPL11, RPL13, RPL14, RPL22, RPL27A, RPL31, RPL5, RPS14, RPS16,
RPS21, RPS24, RPS3, RRAGD, RSAD2, RTP4, SAMD9L, SERPINA3, SERPING1, SGCD, SHFL, SHISA5, SLC15A3, SLC47A1, SLC47A2, SLFN5, SP110, STAT1, STAT2, STC1, SV2A, TAP1, TAP2, TCF7L2, TENT5A,
TF, TLCD2, TLR3, TM7SF2, TMEM140, TMEM97, TNFAIP6, TNFRSF10A, TNFRSF10B, TNFRSF10C, TNFRSF10D, TNFSF10, TNFSF13B, TRAK2, TRIM14, TRIM25, TXNDC16, UBA52, UBA7, UBE2L6, VEGFD, XAF1, ZBTB20, ZC3HAV1, ZCCHC2,
ZDHHC2, ZNF106, ZNF436, ZNFX1

Gene set: PMC5425619-mmc6.xlsx-Supplementary Table IRF1 Change-TABLE S6 IRF1
Study: PMC5425619
